Transcription factor: ZNF223 (zinc finger protein 223)
Species: Homo sapiens
Database: ChEA3 tissue library, lung
Content: genes co-expressed with the factor in samples of this tissue

Co-expressed genes (300):
RP11-613F7.1, RP11-84O12.2, TUBBP1, RP4-654H19.2, RP3-455J7.3, RPL37P2, DNAJC1, RPS7P14, HNRNPA3P12, NACAD, ARPC3P1, RP11-112N23.1, RP3-406A7.3, DNAJB7, TRMT10A, HNRNPA3P4, AC110615.1, NUCKS1P1, CARNS1, PRRG1, ACTBP6, PHOX2A, BSND, YBX1P2, DNLZ,
ELP2, KAT6A, CTD-2319I12.10, RPL7P13, ZNF404, SMIM12, CRIP2, RP11-848P1.9, KPNA1, DTWD2, ARFIP1, MRPL16, VDAC1P8, DUXAP7, CRYZ, ATRIP, AC105339.1, LHFPL5, TCEAL6, FAM74A4, JAGN1, IL12RB1, SPTB, RARS1, UTP3,
HDIP1, PEX11B, SHROOM2, GPR173, LACC1, AC133965.1, AC005154.7, SRP72P2, UTP23, PYGO1, RPS23P8, AC000095.12, BRF2, C8orf48, TMEM60, ZFPL1, BEND6, NINL, TMEM78, OGFOD3, FAAP24, RAI14, ADAMTS7P4, RP11-176H8.1, ACTL11P,
CDK5RAP1, SNRPG, TNPO3, RP11-310N16.1, LYPD5, YBX1P3, USP47, TBC1D23, HNRNPA1P67, RPL23, FKBP14, RPL35P5, PSME3IP1, PTP4A2, OLFM2, ZNF425, RPL23AP57, RBMX2P3, LGALS3, GNPAT, TMEM25, CLEC11A, MED26, FAM229B, RTN4,
A4GALT, POU6F1, ZSCAN12, MSANTD1, FUT2BP, VDAC1P4, RP11-96C23.11, WDR5, SNU13, MGARP, RP11-654E17.2, MARCKS, SPRYD7, MTA3, SMIM19, SLC35E1, ADRA1A, KLHL27, KANK3, TACO1, ZNF561, CDC42EP5, PLEKHH2, RP11-481K16.2, RHBDL2,
LCA5L, DEMA1, TCHP, FAM209B, CPSF6, RNASEH1, SYTL4, CLVS1, UTP6, BAG2, RPL35P8, CAMKMT, FAIM, ATF4P1, ATF4P2, POMP, ADCK1, CRADD, JRK, ZFYVE21, UTP11, CASP16P, RP11-457K10.2, AGAP12P, FTLP6,
RP11-15J10.8, DMAC1, SARNP, RP11-548H18.2, AL355480.1, RPS27A, PRRT3, SLC25A14, POLR3D, CREB3L1, ESD, SIRAL1, VDAC3, SLC7A6OS, LRRC47, ZSWIM7, PPIG, RP11-64B16.2, USP9YP4, RPL23AP2, KLHL20, LDLRAD2, ATP6V1F, NCBP2, RPS13P2,
COG4, UROD, ZNF438, UBXN2A, UBE2B, BEGAIN, SLFN12, CSNK1E, PLRG1, COL9A1, RP11-629B11.4, BDH1, SGTB, LRRC49, BBS7, MTATP6P27, FBXO6, CHURC1-FNTB, ACY1, GATAD1, MAIP1, LSP1P3, GTF2F2, RABGEF1, NPIPP1,
TMEM87B, TVP23B, ZC3HAV1L, RFXAP, P3H4, NFXL1, KRT18P18, OGG1, COX6C, HOXB2, RAE1, AIRIM, TMEM169, ATP5MG, RP11-290O12.1, LRRC37B, B3GNT4, TAF12, AGMO, SLC25A30, PRXL2C, SHLD3, NACC2, PRMT2, TSLIG2,
PARP4P2, ZBTB35, PNPO, TOR1A, LRRD1, SERBP1P5, ZNF622, RP11-438P9.2, CNBD2, RPL38, AC084219.2, NUDT5, ZNF251, POGLUT1, UCHL1, RAD9A, ZDHHC6, RIT1, STARD13, PRPSAP1, YIPF5, LSMEM2, RP11-486G15.1, RP5-874C20.8, PRDM15,
HNRNPA1P61, ZRANB3, NEIL3, CABYR, UFSP2, DTD2, ALKBH4, MRPS21, PHKG1, ZSCAN25, COX7B, NDUFS2, MTIF3, CALU, LPO, RP3-340B19.2, SLC35H1, MTCYBP19, MARCHF9, ZNF876P, PSMD10, SEC61B, TMA16, NPFF, GREB1,
AC007395.4, NPAP1P2, ARHGAP1, HSBP1, MRPS18B, MRPL34, LMF1, ZNF836, ST13P21, PRPF38AP2, CTC-563A5.4, RP11-263C16.2, GTF2IRD1P1, AC090958.1, NOS2P3, UBE2HP1, UBIAD1, ZNF549, FAM161B, RHNO1, PARD6G, ZNF189, ATP5MF, NFYA, RP11-208P4.1
